Organism: Caenorhabditis elegans
Source: Gene Ontology annotations
Aspect: biological process
Evidence codes: IBA biological aspect of ancestor; IMP mutant phenotype

Genes annotated directly (6):
- daf-4 (Cell surface receptor daf-4;Serine/threonine-protein kinase receptor;receptor protein serine/threonine kinase): involved in, IMP PMID:15254038
- daf-5 (Ski protein homolog): involved in, IBA
- lon-1 (Protein lon-1;SCP domain-containing protein): involved in, IMP PMID:25978409
- lon-2 (LONg): involved in, IMP PMID:25978409
- sma-9 (Transcription factor sma-9): involved in, IMP PMID:16790477; IMP PMID:29155044
- spg-20 (Inheritance of peroxisomes protein 1): involved in, IBA

GO term: negative regulation of BMP signaling pathway
Any process that stops, prevents, or reduces the frequency, rate or extent of the BMP signaling pathway.
Identifier: GO:0030514
Synonyms: down regulation of BMP signaling pathway; down-regulation of BMP signaling pathway; downregulation of BMP signaling pathway; negative regulation of BMP signalling pathway; negative regulation of bone morphogenetic protein signaling pathway; negative regulation of bone morphogenetic protein signalling pathway
Parent terms: is a regulation of BMP signaling pathway; is a negative regulation of transmembrane receptor protein serine/threonine kinase signaling pathway; is a negative regulation of cellular response to growth factor stimulus
Regulates: negatively regulates BMP signaling pathway
